Gene set: Obesity
Species: Homo sapiens
Database: Harmonizome dataset DISEASES Experimental Gene-Disease Association Evidence Scores 2025
Description: An eating-related disorder in which excess body fat has accumulated to such an extent that health may be negatively affected. It is commonly defined as a body mass index (weight divided by height squared) of 30 kg/m2 or higher.. A status with BODY WEIGHT that is grossly above the acceptable or desirable weight, usually due to accumulation of excess FATS in the body. The standards may vary with age, sex, genetic or cultural background. In the BODY MASS INDEX, a BMI greater than 30.0 kg/m2 is considered obese, and a BMI greater than 40.0 kg/m2 is considered morbidly obese (MORBID OBESITY). (Experimental Factor Ontology, EFO_0001073)
Set type: disease
Association: gene-disease associations by integrating evidence from experimental studies
Measurement: genetic association by data aggregation from genome-wide association and other genetic association studies

Genes (54):
- FTO (FTO alpha-ketoglutarate dependent dioxygenase)
- RPGRIP1L (RPGRIP1 like)
- LGR4 (leucine rich repeat containing G protein-coupled receptor 4)
- LIN7C (lin-7 cell polarity scaffold C)
- MC4R (melanocortin 4 receptor)
- NEGR1 (neuronal growth regulator 1)
- BDNF (brain derived neurotrophic factor)
- TFAP2D (transcription factor AP-2 delta)
- TFAP2B (transcription factor AP-2 beta)
- KCNMA1 (potassium calcium-activated channel subfamily M alpha 1)
- PRKCH (protein kinase C eta)
- GAL3ST3 (galactose-3-O-sulfotransferase 3)
- LEPR (leptin receptor)
- DNAJC6 (DnaJ heat shock protein family (Hsp40) member C6)
- KLC2 (kinesin light chain 2)
- LEPROT (leptin receptor overlapping transcript)
- PACS1 (phosphofurin acidic cluster sorting protein 1)
- SF3B2 (splicing factor 3b subunit 2)
- HOXB1 (homeobox B1)
- HOXB8 (homeobox B8)
- HOXB9 (homeobox B9)
- HOXB2 (homeobox B2)
- HOXB3 (homeobox B3)
- HOXB5 (homeobox B5)
- HOXB4 (homeobox B4)
- HOXB7 (homeobox B7)
- HOXB6 (homeobox B6)
- CD19 (CD19 molecule)
- LAT (linker for activation of T cells)
- TUFM (Tu translation elongation factor, mitochondrial)
- SH2B1 (SH2B adaptor protein 1)
- RABEP2 (rabaptin, RAB GTPase binding effector protein 2)
- CCR3 (C-C motif chemokine receptor 3)
- ATXN2L (ataxin 2 like)
- SPNS1 (SPNS lysolipid transporter 1, lysophospholipid)
- ATP2A1 (ATPase sarcoplasmic/endoplasmic reticulum Ca2+ transporting 1)
- NFATC2IP (nuclear factor of activated T cells 2 interacting protein)
- CCR1 (C-C motif chemokine receptor 1)
- ADCY3 (adenylate cyclase 3)
- CENPO (centromere protein O)
- NCOA1 (nuclear receptor coactivator 1)
- DNAJC27 (DnaJ heat shock protein family (Hsp40) member C27)
- PTRHD1 (peptidyl-tRNA hydrolase domain containing 1)
- TTC39B (tetratricopeptide repeat domain 39B)
- MMS22L (MMS22 like, DNA repair protein)
- KLHL32 (kelch like family member 32)
- MTMR9 (myotubularin related protein 9)
- FAM167A (family with sequence similarity 167 member A)
- SLC35G5 (solute carrier family 35 member G5)
- TMEM18 (transmembrane protein 18)
- NYAP2 (neuronal tyrosine-phosphorylated phosphoinositide-3-kinase adaptor 2)
- TNKS (tankyrase)
- MAF (MAF bZIP transcription factor)
- LYPLAL1 (lysophospholipase like 1)
